GO term: NatA complex
Species: Mus musculus
Database: Gene Ontology annotations
Description: A conserved complex that catalyzes the transfer of an acetyl group to an N-terminal Ser, Ala, Gly, or Thr residue of a protein acceptor molecule. In Saccharomyces the complex includes Nat1p and Ard1p, and may contain additional proteins.
Identifier: GO:0031415
Synonyms: N-terminal acetyltransferase A complex
Parent terms: is a N-terminal protein acetyltransferase complex
Aspect: cellular component
Evidence codes: IBA biological aspect of ancestor; IEA electronic annotation; ISO sequence orthology

Genes annotated directly (6):
- Naa10 (N(alpha)-acetyltransferase 10, NatA catalytic subunit): part of, IEA; IBA; ISO
- Naa11 (N(alpha)-acetyltransferase 11, NatA catalytic subunit): part of, IEA; IBA; ISO
- Naa15 (N(alpha)-acetyltransferase 15, NatA auxiliary subunit): part of, IBA; ISO
- Naa16 (N(alpha)-acetyltransferase 16, NatA auxiliary subunit): part of, IBA; IEA; ISO
- Naa50 (N(alpha)-acetyltransferase 50, NatE catalytic subunit): part of, IBA; IEA
- Txnl4a (thioredoxin-like 4A): part of, ISO
